purine nucleobase metabolic process
Sus scrofa, Gene Ontology annotations

The chemical reactions and pathways involving purine nucleobases, one of the two classes of nitrogen-containing ring compounds found in DNA and RNA, which include adenine and guanine.

Identifier: GO:0006144
Synonyms: purine base metabolic process; purine base metabolism
Parent terms: is a nucleobase metabolic process; is a purine-containing compound metabolic process
Child terms with annotated genes: purine nucleobase catabolic process (5); purine nucleobase biosynthetic process (5); adenine metabolic process (2); guanine metabolic process (4); hypoxanthine metabolic process (4); xanthine metabolic process (2)
Aspect: biological process
Evidence codes: IBA biological aspect of ancestor; IEA electronic annotation

Genes annotated directly (5):
- PRPS1 (phosphoribosyl pyrophosphate synthetase 1): involved in, IEA
- F1S6P3: involved in, IEA
- UOX (urate oxidase): involved in, IEA
- TTR (transthyretin): involved in, IBA
- ADK (adenosine kinase): involved in, IBA; IEA

Further genes annotated to more specific terms (8):
PPAT, URAD, HPRT1, XDH, DPYD, GDA, APRT, GART
